# deoxyguanosine catabolic process

Organism: Schizosaccharomyces pombe
Source: Gene Ontology annotations
Aspect: biological process
Evidence codes: IBA biological aspect of ancestor

The chemical reactions and pathways resulting in the breakdown of deoxyguanosine, a nucleoside consisting of the base guanine and the sugar deoxyribose.

Genes annotated directly (1):
- SPOM_SPAC1805.16C (purine nucleoside phosphorylase): involved in, IBA

Identifier: GO:0006161
Synonyms: deoxyguanosine breakdown; deoxyguanosine catabolism; deoxyguanosine degradation
Parent terms: is a 2'-deoxyribonucleoside catabolic process; is a purine deoxyribonucleoside catabolic process
